Compound: PD227525
Species: Homo sapiens
Database: Probes & Drugs

Targets (12):
- ALDH1A1 (aldehyde dehydrogenase 1 family member A1): biochemical pActivity 4.45
- CLK1 (CDC like kinase 1): biochemical pActivity 4.82
- DYRK1A (dual specificity tyrosine phosphorylation regulated kinase 1A): biochemical pActivity 5.26
- HPGD (15-hydroxyprostaglandin dehydrogenase): biochemical pActivity 4.5
- KDM4E (lysine demethylase 4E): biochemical pActivity 4.45
- KMT2A (lysine methyltransferase 2A): biochemical pActivity 4.7
- LMNA (lamin A/C): biochemical pActivity 7.9
- MAPT (microtubule associated protein tau): biochemical pActivity 4.82
- MEN1 (menin 1): biochemical pActivity 4.7
- NPC1 (NPC intracellular cholesterol transporter 1): biochemical pActivity 6.5
- RAB9A (RAB9A, member RAS oncogene family): biochemical pActivity 6.55
- RORC (RAR related orphan receptor C): biochemical pActivity 5.0
